Crouzon syndrome
Xenopus laevis, Alliance of Genome Resources disease annotations

A craniosynostosis that involves premature fusion of certain skull bones. This early fusion prevents the skull from growing normally and affects the shape of the head and face. The disease is associated with mutations in the FGFR2 gene.

Identifier: DOID:2339
Synonyms: CFD1; craniofacial dysarthroses; Craniofacial Dysarthrosis; craniofacial dysostoses; Craniofacial Dysostosis; Craniofacial Dysostosis Syndrome
Parent terms: is a craniosynostosis
Child terms with annotated genes: autosomal recessive craniometaphyseal dysplasia (2); Crouzon syndrome-acanthosis nigricans syndrome (2); Freeman-Sheldon syndrome (2); oblique facial clefting 1 (2); Mandibulofacial Dysostosis (18)
Evidence codes: IEA electronic annotation

Associated genes (4):
- eftud2.L (elongation factor Tu GTP binding domain containing 2 L homeolog): implicated via orthology, IEA based on EFTUD2 (Hsa)
- eftud2.S (elongation factor Tu GTP binding domain containing 2 S homeolog): implicated via orthology, IEA based on EFTUD2 (Hsa)
- fgfr2.L (fibroblast growth factor receptor 2 L homeolog): implicated via orthology, IEA based on FGFR2 (Hsa)
- fgfr2.S (fibroblast growth factor receptor 2 S homeolog): implicated via orthology, IEA based on FGFR2 (Hsa)

Further genes annotated to more specific terms (24):
- gja1.L (gap junction protein alpha 1 L homeolog)
- dhodh.L (dihydroorotate dehydrogenase (quinone) L homeolog)
- polr1d.2.L (RNA polymerase I and III subunit D, gene 2 L homeolog)
- fgfr3.L (fibroblast growth factor receptor 3 (achondroplasia, thanatophoric dwarfism) L homeolog)
- specc1l.S (sperm antigen with calponin homology and coiled-coil domains 1-like S homeolog)
- myh3.L (myosin, heavy chain 3, skeletal muscle, embryonic L homeolog)
- tcof1.S (Treacher Collins-Franceschetti syndrome 1 S homeolog)
- polr1c.L (RNA polymerase I and III subunit C L homeolog)
- tsr2.L (TSR2, 20S rRNA accumulation, homolog L homeolog)
- zswim6.L (zinc finger SWIM-type containing 6 L homeolog)
- polr1a.L (polymerase (RNA) I polypeptide A L homeolog)
- sf3b4.L (splicing factor 3b subunit 4 L homeolog)
- polr1b.L (polymerase (RNA) I polypeptide B L homeolog)
- tsr2.S (TSR2, 20S rRNA accumulation, homolog S homeolog)
- gja1.S (gap junction protein alpha 1 S homeolog)
- fgfr3.S (fibroblast growth factor receptor 3 (achondroplasia, thanatophoric dwarfism) S homeolog)
- sf3b2.L (splicing factor 3b subunit 2 L homeolog)
- zswim6.S (zinc finger SWIM-type containing 6 S homeolog)
- specc1l.L (sperm antigen with calponin homology and coiled-coil domains 1-like L homeolog)
- sf3b2.S (splicing factor 3b subunit 2 S homeolog)
- ednra.S (endothelin receptor type A S homeolog)
- myh3.S (myosin, heavy chain 3, skeletal muscle, embryonic S homeolog)
- sf3b4.S (splicing factor 3b subunit 4 S homeolog)
- ednra.L (endothelin receptor type A L homeolog)
